Organism: Homo sapiens
Source: Human Phenotype Ontology gene annotations

Genes with this phenotype in their diseases (5):
- TPI1 (triosephosphate isomerase 1): triosephosphate isomerase deficiency (OMIM:615512, 2/2)
- ABCG8 (ATP binding cassette subfamily G member 8): sitosterolemia 1 (OMIM:210250)
- PKLR (pyruvate kinase L/R): pyruvate kinase deficiency of red cells (OMIM:266200, 1/1); Hemolytic anemia due to red cell pyruvate kinase deficiency (ORPHA:766, very frequent)
- HBB (hemoglobin subunit beta): Sickle cell anemia (ORPHA:232, obligate)
- SPTB (spectrin beta, erythrocytic): elliptocytosis 3 (OMIM:617948)

Phenotype: Chronic hemolytic anemia
An chronic form of hemolytic anemia.
Identifier: HP:0004870
Synonyms: Chronic hemolytic anaemia; hemolytic anemia, chronic
Parent terms: is a Hemolytic anemia
